Organism: Homo sapiens
Source: PanelApp Australia gene panels (green: diagnostic grade; amber: borderline; red: low evidence)

Genes on the panel (10):
- GNAS (GNAS complex locus): green, (other; Pseudohypoparathyroidism Ia (103580) AD; Pseudohypoparathyroidism Ib (603233) AD)
- GNAS-AS1 (GNAS antisense RNA 1): red, (monoallelic; Pseudohypoparathyroidism type 1b MIM no: 603233) PMID:22378814 PMID:15592469
- HDAC4 (histone deacetylase 4): red, (monoallelic; Brachydactyly mental retardation syndrome; Brachydactyly without intellectual disability) PMID:24715439 PMID:20691407
- HOXD13 (homeobox D13): green, (monoallelic; Brachydactyly, type E, 113300) PMID:34777468 PMID:12649808
- PDE4D (phosphodiesterase 4D): green, (monoallelic; Acrodysostosis 2, with or without hormone resistance, MIM# 614613) PMID:22464250 PMID:22464252
- PRKAR1A (protein kinase cAMP-dependent type I regulatory subunit alpha): green, (monoallelic; Acrodysostosis 1, with or without hormone resistance, MIM# 101800) PMID:21651393 PMID:22464250
- PRMT7 (protein arginine methyltransferase 7): green, (unknown)
- PTHLH (parathyroid hormone like hormone): green, (unknown; Brachydactyly, type E2, MIM# 613382) PMID:20015959 PMID:34897794
- STX16 (syntaxin 16): green, (monoallelic; Pseudohypoparathyroidism type 1b MIM#: 603233) PMID:1456170 PMID:15579741
- TBCE (tubulin folding cofactor E): red, (biallelic; Hypoparathyroidism-retardation-dysmorphism syndrome, OMIM #241410)

Panel: Pseudohypoparathyroidism and Albright Hereditary Osteodystrophy
This panel was developed and is maintained by VCGS.
Parent terms: is a Endocrine disorders
